GM1 gangliosidosis type 1
Rattus norvegicus, Rat Genome Database disease ontology annotations

A GM1 gangliosidosis that is characterized by rapid psychomotor deterioration beginning within 6 months of birth, generalized central nervous system involvement, hepatosplenomegaly, facial dysmorphism, macular cherry-red spots, skeletal dysplasia, and early death.

Identifier: DOID:0080502
Synonyms: generalized GM1 gangliosidosis, infantile form; generalized GM1 gangliosidosis, type 1; generalized GM1 gangliosidosis, type I; GM1G1; GM1-gangliosidoses type I; GM1-gangliosidosis type I
Parent terms: is a heart disease; is a GM1 gangliosidosis
Evidence codes: ISO sequence orthology

Genes annotated directly (3):
- Cdh1 (cadherin 1): ISO from ClinVar PMID:25741868
- Glb1 (galactosidase, beta 1): ISO from OMIM; ISO from ClinVar PMID:10338095; ISO from ClinVar PMID:10737981
- Msh6 (mutS homolog 6): ISO from ClinVar PMID:23621914
